Organism: Homo sapiens
Source: Harmonizome dataset CCLE Cell Line Gene Expression Profiles
Set type: cell line
Association: gene-cell line associations by differential expression of gene across cell lines
Measurement: gene expression by microarray

High expression (548):
SLC28A2, MUC17, SBNO1, ANAPC5, FBXO21, OGFOD2, ACADS, LENG9, LRRC66, ARL6IP4, DHX37, TOGARAM1, GIPC2, USF3, EIF2B1, ANPEP, DDX55, RNF34, HOMEZ, TCAIM, FBXO34, SLC25A38, PHETA1, DIABLO, ZCCHC8,
VPS37B, DENR, MLEC, PDCD6IP, RNF43, PRR15, DNAAF2, VPS33A, APEH, TRIAP1, PRKAB1, ZDHHC3, PLCD3, ABHD2, UBP1, KLHDC2, MLXIP, OTC, FAM3D, C12orf43, CHST5, NDRG2, UNC119B, FCGBP, FGD5-AS1,
EHHADH, MED13L, ANKRD40CL, TTBK1, L2HGDH, ZNF664, SLC9A3-OT1, PEBP1, GATC, SPRING1, IGLV3-25, RAB5A, GCN1, DNAAF11, HNF1A, PTPRO, TEP1, NUDT16L2P, SPPL3, TMEM120B, SUCLG2, NUDT16, UBXN10, HDHD3, PPARG,
HES5, EPHX2, COQ5, KBTBD12, CAMKK2, PCK1, NCOR2, MIA2, SNRNP35, GRAMD1C, ADD3, VSIG2, GUCY2C, TM4SF20, QTRT2, PAQR8, LOC730102, TOMM70, AKAP19, LLGL2, PSMD9, NHERF4, RPP14, BAAT, CNDP1,
RPL14, AKAP1, ARHGAP32, ADH6, ABTB1, SUMF1, TRIM31, POF1B, SETD1B, LIPC, BCL2L14, GMDS, RHOF, EAPP, UBC, LYZ, LINC00543, PRKCZ, RAB11A, GPA33, VGLL4, ODAM, CAPN9, CFAP44, GK5,
TNK2, AMN, EPS8L3, OSBPL7, SLC49A4, TRNT1, P2RX4, CCNO, CHDH, DENND4C, ARHGAP27P1, VSIG10, GORASP1, ADH4, OPLAH, SLCO2B1, SULT1C2, CMC1, PPARA, MYO1A, NPC1L1, RNF10, MYO15B, BDH1, CABP1,
DHRS4-AS1, EPHA1, KDM7A, GOLGB1, KNTC1, TM9SF3, HNF4G, NUBPL, CALCOCO2, GPR35, TTC29, CHMP2B, CHIC1, SLC9A3, HR, C9orf85, SLC35E4, RPL15, ANXA11, CBLC, TRAK1, EIF3A, KLHL28, NPY6RP, BTNL3,
BTNL8, REG4, HIP1R, CES2, DKK4, ACSM3, KSR2, CEP170B, LGR6, SPINK4, CYP2C18, IL33, C9orf57, NEMF, ZNF792, PDE12, CYP4F12, UTS2, BTBD7, SMPD2, FAM120A, TPMT, ACAP2, OXSM, C8G,
QNG1, EIF2A, EPHX3, SLC16A5, ASTE1, ERLN, CYP2C9, CLRN3, TSEN2, USP3, ETS2, IPO4, GNPNAT1, SUDS3, SEPSECS, MTRFR, KHNYN, RMP64, FAT1, CNDP2, LRATD1, CHKA, PLS1, GPX2, SPICE1,
KMT5A, HMGCS2, AHCYL2, TAOK3, FHIP1B, EAF1, CORO2A, CLDN18, MYH4, HHLA2, C3orf85, GALK2, TPPP3, CAPN5, LIMA1, WDR20, ARHGAP27, ALDH2, SLK, PHGR1, INSC, ARF6, ADRA2A, C9orf152, KIF13B,
SCFD1, UNC5CL, GFM1, RAI2, KCNQ1, TCF7L2, PLCB3, DENND6A, KCNE3, THUMPD3, RSRC2, DPH6, SERPINB1, MSLN, ACOT11, MISP, CANT1, AGR3, ADAP1, HEPH, BTBD16, DBR1, TRMO, ATG14, AXIN2,
SEMA4G, MRPS25, NMD3, CNIH1, LYSMD4, SLC35A3, SLC40A1, LTK, ANKS4B, LIPH, EEFSEC, ZDHHC1, FBXO25, LY6D, FAM234A, MYO1D, SACK1E, SPATA7, C14orf93, CTSE, ZNF503, MYOM1, DORIP1, TNFRSF11A, C2CD4A,
RNF123, SIDT2, FZD7, HECTD1, NAA50, TSPAN8, CYP4F2, WFS1, ATR, OXA1L, MKRN2, INF2, PRAP1, SLC28A3, AP1AR, CLDN4, PIK3C2B, FABP1, CALML4, PIK3C2G, CES3, ERBB3, FUT6, CEP76, PLEKHH1,
CDC42EP5, ZNF277, USH1C, ITPK1, CMTM8, BAZ1A, ZNF197, SERPINB6, ARL14, HOTTIP, GSTM4, H2AC8, CFD, PRXL2B, KLF13, RBP4, LCOR, PIGZ, BHLHE41, TUBAL3, ZC2HC1C, PRORP, IGBP1, PRR15L, RAB11FIP1,
PLEKHA6, CLCN2, DQX1, CDHR2, FRAT2, TMPRSS2, FERMT1, TOX4, SNX6, SGPP2, VPS4B, GGACT, MYO7B, NAALADL2, ZNF814, CCDC174, SULT2B1, FMO5, TLCD2, LINC02905, MTTP, GPD1L, IQCE, SP5, FYRD1,
MBIP, PTGR2, RAB40B, KCNJ3, NOTUM, STX19, PPP1R16A, POU2F3, RAB40C, ATE1, ADIRF, POFUT3, PLAAT3, RASAL1, TBX4, TESC, ESRRA, LOC339593, ANXA10, CDK2AP1, CLMN, TMED2, CRYL1, CCDC170, FUT2,
SEC16B, NMNAT3, TMC4, USP30, FBXO33, IYD, GATM, POC1B, OGG1, SLC25A26, TMEM42, SLC41A3, PDE4C, PPP1R36, SHQ1, BMP4, SLC43A1, CAPN12, NOS3, RETSAT, BTBD6, RAB7A, CCDC68, TTLL6, TARS3,
LGALS2, ANKRD22, CDX2, RNF135, ZNF148, ARHGAP12, GATA4, RPL32P3, COBL, DCAF11, TTC38, RPL10L, HOXA13, A1CF, CEMIP, EQTN, PGPEP1, APOBEC1, AGMAT, NRARP, STRN3, SYNGR2, OXNAD1, SH3D19, PPFIBP2,
UBA5, HOTAIR, LONRF3, XK, ECHS1, ABCC3, IMPDH2, ANO6, PLEKHG6, G2E3, ETHE1, EPOP, ZNF282, CSKMT, COG5, SYT13, FREM2, BCL2L2, SMAGP, PCSK7, ERICH1, RCOR1, NEU4, CYP2S1, ZNF438,
CLDN2, NADSYN1, MEP1A, CYP3A5, H1-0, SAMD5, MTM1, OASL, MYO5B, DHFR2, SCARB1, LAD1, EPB41L4B, CDC42BPB, HTATSF1, CCDC25, ZBTB24, BAIAP2L1, HGD, MTMR11, SAMD13, SLC39A14, ALAS1, LRFN4, SURF6,
NTSR1, AGAP11, CISD3, ARHGEF5, C3orf52, NANS, PLA2G10, EGR4, ADH1C, MOGAT2, EDAR, FAM177A1, SIAE, TRIM4, TMC5, CDC14B, CCRL2, IL22RA1, TAMM41, THRA, GSKIP, AKR7A3, TIMMDC1, CDHR5, ARSD,
NR1H3, SCRT1, PPP1R1B, RPUSD4, DMAC2L, ARSL, TOR4A, ORAI1, ARL8B, CNOT10, MLXIPL, SLC1A1, FUOM, SLC11A2, CASP5, RPGR, PTPRB, LGALS4, RAB11FIP4, RALGDS, MTMR1, CEMIP2, SLC71A2

Low expression (412):
DEGS1, NPHS1, VPS37D, CEACAM4, GNB5, KCNV1, KIAA1755, SGTB, HTR7, LOC100129098, LINC00487, GTF2A1, SLC5A2, DGKI, C2orf81, NICN1, CMAHP, CCR5, ELOVL5, RHOA, MVB12A, TWSG1, GRIK1, EXOC3-AS1, ASTN1,
ZNF469, MROH2B, CD276, LOC100506274, SOX15, HTR5A, STXBP1, LINC00518, ENAM, TRDN, BCAS4, REEP2, DENND5A, RTL8A, SRGAP3, SRGAP2, PCDHB9, PHF1, ASIC4, ZSCAN20, CHRNA2, DOLPP1, BTBD9, FRMPD4, MAP4K1,
EFNB3, CLECL1, TBXT, DNMT3A, SH3GL3, HPYR1, WDR54, GIPR, KRABD1, P3H1, KIAA1586, MOB1B, ABCD1, DKFZP434A062, LINC02693, TMEM65, MAP3K3, PATE2, WDFY4, CTCFL, GIPC3, ABI2, PCDHB11, AMT, U2AF1L4,
DTNB, NUDT9P1, SFRP5, MAD2L2, ODAD3, TCEAL3, KDM8, PSMB4, WWC3, CHST14, PPFIA2, AGXT2, HSD11B1L, SOAT1, ZNF750, MEA1, HLTF, FNDC7, FAM9C, WIPI1, ZNF414, NSG2, PDK1, ST3GAL2, CERCAM,
MCUB, LYG2, SDK2, ZNF615, TMED1, WHRN, TBX22, TFDP3, TRAV12-2, ZDHHC8, COL9A2, DOCK3, ASPNAT, DENND1C, GCNT7, ABHD8, LOC145783, ARSB, OR10C1, ARC, CLCA2, CEP85L, KCNJ1, STARD9, C2CD4C,
PPP1R3F, BBS10, KATNAL1, XKRX, EID2B, SCARA5, DYNLRB2, QKI, RTBDN, PDRG1, RUSC2, UNC119, SLC17A7, GDF11, PERM1, DNAI2, C20orf173, AFP, ORAI2, ORC3, FNBP1, ARHGEF15, PPM1K, MXRA8, TMEM255B,
FLJ22184, ST3GAL4, DNMT3B, CFAP206, PAK3, HYCC1, SH3RF3, RIT1, PLEKHO2, GNAZ, LINC00339, CLIC4, LBX1, LSS, SOST, TRBV24-1, PCED1A, REG3G, PYGL, CCDC167, NKAIN1, DCST1, ZBTB10, KCTD19, FADS3,
MAPRE1, ZBED8L, TBCEL, CSF3R, ARHGEF25, ARHGAP9, ZNF319, SALL4, MYO5A, NCOA1, GDAP1L1, KRABD3, KIF3C, CLCN4, CCL19, PFKFB4, LIPA, PEA15, EVC, IFT25, TBC1D1, RELT, ACVR1C, FAM20A, NLRP1,
IRF4, MIEF2, TRPM8, KCNH1, AP1S2, TCTN1, LOC100506844, ZNF876P, XAGE3, STMN1, SLC2A6, SYNPO2, ST8SIA1, DEMA1, VCAM1, TEX47, CYP7B1, PSAPL1, GPR137, AEBP1, DYDC2, CFAP221, FAM124B, TUBB, GABRA1,
ITM2C, SSBP2, LPIN1, CTLA4, GP9, PTPRU, GAMT, ZC3H7B, SEC61A2, HECTD2, STIMATE, ACYP2, GPSM1, HS3ST3A1, CAMK2N2, MYBL1, CARMIL2, RD3, PRDM5, DLGAP2, ECI2, TMEM131L, PDE6C, CFAP126, GINM1,
C1orf216, LOC388692, ALKBH3, CSNK1A1P1, CERS5, BTG4, DNAJB5, MRPL18, PROSER3, MMP9, RNF14, PLAC1, CRMA, MYH10, PCMT1, PREX1, DRC8, LILRA4, SERPINA12, CD22, CAMK2B, AIF1, PSMD14, FAM117A, SC5D,
EPHA7, MYO16, SLC26A2, CYP2A13, ZDHHC19, PLEKHH2, ZC2HC1A, TRIM44, TMTC1, THBS4, NEURL3, RHOQ, ZNF618, TOMM40L, MAJIN, TMEM198, RO60, MANF, LILRB3, PRKD3, CRHBP, MPZ, APOF, H1-7, FER1L5,
ZNF804A, ZNF614, SCN1B, THAP7-AS1, CFAP119, CD80, EFHD1, ANKRD19P, MAPK10, GTF3A, KRT83, ANKRD55, NACAD, FAM225A, KCNE5, CA11, FMNL1, ADCY10, TRAF3IP3, CNFN, DGUOK, WDR62, FIBIN, IL22, ST6GALNAC6,
PDE6G, TUBA3C, AAK1, MRPS6, LOC100506122, CBX6, MSANTD3, LPCAT1, B4GALNT1, SLC25A12, BATF2, TNFSF18, SMYD1, TUBG1, ARMCX3, FREM3, FLNB-AS1, TBXA2R, CYP1A2, DNM3, SMOC1, TLCD5, TRAF3IP2-AS1, PTGER1, PLA2G5,
CDHR1, FADS1, KRT10-AS1, SLC25A48, ASXL1, EVI2A, OR1I1, SCGB3A2, CDC42EP3, GPR4, ASAP3, MYOZ1, RIPPLY3, UQCC2, POLR3C, RPN2, MTNR1A, SPRR4, DEFB119, ZNF594, MAPK12, PCDH12, FBXO44, PIP4P2, UBE2L6,
RIMS3, PBX3, EIF2AK2, SEZ6L2, KERA, TTC7B, SOX11, DRAP1, SHISA3, PKD1L1-AS1, CCDC136, WNT9B, GPR19, ABHD12B, ALPK2, S1PR3, PHLPP2, TOR1AIP1, RBM43, SYN3, ASAP1, HIP1, GPSM3, SEPTIN4, WDFY2,
QRICH2, FAM181B, ST6GALNAC4, AK5, RRP36, POMK, TUBG2, FOXN4, COL10A1, LOC100128176, OXCT1, TNFAIP6

Set: GSU
A immortal human stomach-derived cell line cell that has the characteristics: Human cell line derived from gastric cancer. Established from the cells in ascites. (Cell Line Ontology, CLO_0050794)
